# negative regulation of retrograde trans-synaptic signaling by neuropeptide (GO:1905433)

Organism: Rattus norvegicus
Source: miEAA, GO Annotations indirect mature

microRNAs (3):
- rno-miR-292-5p
- rno-miR-30a-5p
- rno-miR-30e-5p
